Gene set: 19303107-Table3
Species: Homo sapiens
Database: Harmonizome dataset GeneSigDB Published Gene Signatures
Study: PMID:19303107
Link: http://genesigdb.org/genesigdb/signaturedetail.jsp?signatureId=19303107-Table3
Set type: PubMedID
Association: gene-PubMedID associations by PubMedID of publication reporting gene signature
Measurement: association by data aggregation

Genes (81):
PLAC1, HAPLN1, DNMT1, WASF1, CLDN6, CPXM1, NTM, VANGL2, CHEK1, TUBE1, HBZ, BMPER, CDH2, ARNT2, RPP25, TIMELESS, IGF2BP1, GINS1, MEGF10, RCC2, COL13A1, MYRF, HBE1, FOXC2, RPGR,
EPHA4, BUB1B, TENM4, CAND2, AMOT, NTF4, CRABP2, GPC3, HBG2, EXO1, WNT11, UNC5C, ZFHX4, FOXM1, SFRP1, PCBP4, BRINP1, MDK, PTK7, TGFB2, RARB, TBX4, EPHB1, SOX11, NASP,
PAK1, LRAT, HMGA2, BNC1, ZFPM2, CHL1, SUV39H2, EDIL3, SKP2, HSD11B2, GATA5, MMP9, ALDH1A2, WT1, ASB4, S1PR3, SLIT2, MYO6, GABRA4, ADAM12, HEPH, VCAN, KIT, ALCAM, PHLDA2,
SLC38A5, CDC25C, SEPTIN3, PTN, TRO, NTSR1
